rno04012 ErbB signaling pathway
Rattus norvegicus, miEAA, miRWalk Pathways mature

microRNAs (8):
rno-miR-18a-5p rno-miR-208a-3p rno-miR-221-3p rno-miR-290 rno-miR-222-3p rno-let-7a-5p rno-miR-384-5p rno-miR-494-3p
